Organism: Canis lupus familiaris
Source: Gene Ontology annotations
Aspect: biological process
Evidence codes: IBA biological aspect of ancestor; IEA electronic annotation

Genes annotated directly (1):
- SPEG (striated muscle enriched protein kinase): involved in, IBA; IEA

Genes annotated directly: involved in, IEA (8):
MYOD1, MYOG, FBXO40, SEMA4C, GLMN, SYNE1, ZNHIT1, HDGFL2

Further genes annotated to more specific terms (124):
- LRRC10 (leucine rich repeat containing 10)
- MYOM1 (myomesin 1)
- CSRP3 (cysteine and glycine rich protein 3)
- PDGFRB (platelet derived growth factor receptor beta)
- MYOCD (myocardin)
- PROX1 (prospero homeobox 1)
- IRX3 (iroquois homeobox 3)
- SCUBE2 (signal peptide, CUB domain and EGF like domain containing 2)
- ACTA1 (actin alpha 1, skeletal muscle)
- MRTFA (myocardin related transcription factor A)
- ISL1 (ISL LIM homeobox 1)
- CSRP2 (cysteine and glycine rich protein 2)
- PRICKLE1 (prickle planar cell polarity protein 1)
- BMP10 (bone morphogenetic protein 10)
- MYLK3 (myosin light chain kinase 3)
- NEB (nebulin)
- PGM5 (phosphoglucomutase 5)
- SCUBE1 (signal peptide, CUB domain and EGF like domain containing 1)
- KLHL40 (kelch like family member 40)
- MYH7 (myosin heavy chain 7)
- POPDC3 (popeye domain cAMP effector 3)
- SCUBE3 (signal peptide, CUB domain and EGF like domain containing 3)
- FER1L5 (fer-1 like family member 5)
- TMOD1 (tropomodulin 1)
- DOCK1 (dedicator of cytokinesis 1)
- IGSF22 (immunoglobulin superfamily member 22)
- MYOM3 (myomesin 3)
- QKI (QKI, KH domain containing RNA binding)
- FHL2 (four and a half LIM domains 2)
- TMOD3 (tropomodulin 3)
- MTLN (mitoregulin)
- MYMK (myomaker, myoblast fusion factor)
- BMPR1A (bone morphogenetic protein receptor type 1A)
- BMP4 (bone morphogenetic protein 4)
- ALPK3 (alpha kinase 3)
- A0A8I3PEZ2
- ADGRB3 (adhesion G protein-coupled receptor B3)
- ACVR1 (activin A receptor type 1)
- NEBL (nebulette)
- DOCK2 (dedicator of cytokinesis 2)
- MYBPC3 (myosin binding protein C3)
- WNT3A (Wnt family member 3A)
- MESP1 (mesoderm posterior bHLH transcription factor 1)
- TNNT3 (troponin T3, fast skeletal type)
- CSRP1 (cysteine and glycine rich protein 1)
- NRAP (nebulin related anchoring protein)
- MYL2 (myosin light chain 2)
- ENG (endoglin)
- EDNRB (endothelin receptor type B)
- PTGFRN (prostaglandin F2 receptor inhibitor)
- TNNT1 (troponin T1, slow skeletal type)
- MYBPC2 (myosin binding protein C2)
- ACTN2 (actinin alpha 2)
- GREM1 (gremlin 1, DAN family BMP antagonist)
- LMOD3 (leiomodin 3)
- TBX5 (T-box transcription factor 5)
- RYR1 (ryanodine receptor 1)
- PDGFRA (platelet derived growth factor receptor alpha)
- SKI (SKI proto-oncogene)
- SORT1 (sortilin 1)
- SELENON (selenoprotein N)
- GATA6 (GATA binding protein 6)
- TTN (titin)
- SIX1 (SIX homeobox 1)
- MYL12B (myosin light chain 12B)
- DAG1 (dystroglycan 1)
- A0A8I3Q9G4
- PLEC (plectin)
- A0A8I3PVT0
- DOCK5 (dedicator of cytokinesis 5)
- NPHS1 (NPHS1 adhesion molecule, nephrin)
- TMEM182 (transmembrane protein 182)
- LMOD2 (leiomodin 2)
- CD9 (CD9 molecule)
- SIK1 (salt inducible kinase 1)
- NKX2-6 (NK2 homeobox 6)
- EFEMP2 (EGF containing fibulin extracellular matrix protein 2)
- KDM1A (lysine demethylase 1A)
- SHOX2 (SHOX homeobox 2)
- MYOF (myoferlin)
- POPDC1 (popeye domain cAMP effector 1)
- DMD (dystrophin)
- ANHX (anomalous homeobox)
- POPDC2 (popeye domain cAMP effector 2)
- MYBPH (myosin binding protein H)
- MYOZ2 (myozenin 2)
- DYSF (dysferlin)
- ALPK2 (alpha kinase 2)
- TMOD4 (tropomodulin 4)
- TCAP (titin-cap)
- FHOD3 (formin homology 2 domain containing 3)
- MYBPC1 (myosin binding protein C1)
- MAML1 (mastermind like transcriptional coactivator 1)
- A0A8I3ML75
- KLHL41 (kelch like family member 41)
- ADAMTS5 (ADAM metallopeptidase with thrombospondin type 1 motif 5)
- CHRNB1 (cholinergic receptor nicotinic beta 1 subunit)
- MYPN (myopalladin)
- MYBPHL (myosin binding protein H like)
- MYORG (myogenesis regulating glycosidase)
- NOTCH1 (notch receptor 1)
- NEURL2 (neuralized E3 ubiquitin protein ligase 2)
- FLII (FLII actin remodeling protein)
- TMEM204 (transmembrane protein 204)
- MYMX (myomixer, myoblast fusion factor)
- KDM6B (lysine demethylase 6B)
- LMOD1 (leiomodin 1)
- CFLAR (CASP8 and FADD like apoptosis regulator)
- SDC1 (syndecan 1)
- MEF2A (myocyte enhancer factor 2A)
- MYOM2 (myomesin 2)
- CASQ2 (calsequestrin 2)
- WDR1 (WD repeat domain 1)
- EDNRA (endothelin receptor type A)
- TNNT2 (troponin T2, cardiac type)
- ASB2 (ankyrin repeat and SOCS box containing 2)
- MYH11 (myosin heavy chain 11)
- MRTFB (myocardin related transcription factor B)
- ACTN3 (actinin alpha 3)
- HEY2 (hes related family bHLH transcription factor with YRPW motif 2)
- CAV2 (caveolin 2)
- CAR1 (syncytin-Car1)
- MYOZ3 (myozenin 3)
- SIX4 (SIX homeobox 4)

GO term: muscle cell differentiation
The process in which a relatively unspecialized cell acquires specialized features of a muscle cell.
Identifier: GO:0042692
Parent terms: is a cell differentiation; part of muscle structure development
Child terms with annotated genes: muscle cell fate commitment (4); smooth muscle cell differentiation (13); striated muscle cell differentiation (103); muscle cell development (92)
